# DNA replication termination region

Organism: Homo sapiens
Source: Harmonizome dataset COMPARTMENTS Text-mining Protein Localization Evidence Scores 2025
Set type: cellular component
Association: protein-cellular component associations from automated text-mining of biomedical literature
Measurement: association by text-mining

A chromosomal region that contains fork pausing elements influencing the progression and merging of DNA replication forks. (Gene Ontology, GO_0097047)

Genes (311):
SEC16A, SEC13, PREB, SEC24B, SEC16B, PER1, GOLPH3, LMAN1, SEC24C, RAB1A, GORASP2, USO1, KDELR1, MIA3, NALF2, STX5, TEF, MEA1, EAPP, TRAPPC2, SAR1A, SEC24D, SEC24A, GORASP1, TAMALIN,
GOLGB1, TM9SF3, SEC22B, B4GAT1, SEC63, MTFR2, CFAP73, RER1, PTGES2, RNF183, COG3, SEC31A, SAMD8, CERT1, NSF, TPR, TM9SF4, RAB11A, TFG, KLHL12, RABIF, GOLGA2, WARS1, STX18, TMED9,
PLEKHA3, ERAS, BMP8A, TTC7A, POGLUT1, SEC31B, SEC23A, LXN, GOLGA8B, CYTH1, UGGT1, RAB1B, CKAP5, ARF1, COG2, TES, MYBL1, RAB6A, SAR1B, BLZF1, KRTCAP2, TRAPPC3, BMP8B, CANX, ERP44,
FAT2, MTNR1A, CUX1, TMED2, AP1S2, RPN2, RAB5A, GPER1, ZNF787, SLC35F6, GOSR2, MAPK15, VPS8, SCFD1, TRAPPC5, MOGS, RBM8A, VARS1, NDP, RGPD8, COPB1, TRAPPC6A, TRAPPC1, YIPF5, ESR1,
NSMCE2, DPM1, BET1, ZNF135, SEC61A1, SGMS1, RHOXF1, TMED10, SEC62, CDC42EP3, F5, CWC15, PTAR1, NOC2L, SYNGAP1, CDIPT, JAKMIP3, ZNF460, TRAPPC4, COG5, FLII, RINT1, FHIP1B, ARSD, TRIM17,
ATP2B1, PEG10, CBLN1, EXOC7, KIF25, HSPA5, ARHGEF6, CD53, RAB2A, ETV5, UGGT2, LGALS4, CTTNBP2, TGFA, TLCD3B, TRAPPC10, RAP1B, FBLN5, PAF1, LOC102724023, TRAPPC9, RMI2, EIF2AK3, SLC7A1, SEC23B,
RAB33B, PI4KB, ZFPL1, ETV6, KRT8, ERP27, IL1A, PDIA4, ADCY10, MLLT1, NEXN, SERPINA4, HNRNPH1, RAB10, MAN1B1, YKT6, AOX1, BNIP1, ASPN, TXNDC5, POGLUT2, POLL, GOLGA3, LGALS12, PROS1,
HSP90B1, ALYREF, CYP27A1, TMED4, NCOA2, PEX16, DENND4C, OCA2, TGOLN2, NCOA1, PPIP5K2, MOCS1, KIF12, GLB1, ASZ1, TANGO2, INS, CWC25, SCOC, FBF1, DDOST, ERGIC2, ZNF350, TRIP11, MPPE1,
PPP3CA, EREG, PLA2G12A, DAD1, EEA1, ATXN2, RPN1, ERP29, NAA80, MOGAT2, EPOR, TOR1A, ABCA1, RNF152, ALDH18A1, LPIN1, RAB39A, GLIS3, TMEM115, REEP3, KIFC2, DNAJB11, SNTG2, GORAB, RMI1,
SERPINA2, DERA, GOLGA7, SPAST, SRP54, SEC23IP, ARF3, EGF, OGFOD1, SYS1, ALDH2, FKBP2, CHD7, PDZD2, ZW10, TSPO, MTCL2, ERGIC3, YIF1A, COPG2, NEURL1, DNAJB12, NCAPG, DNAJA1, DHFR,
RGN, WRN, NANOS1, CLUH, ARHGEF17, IL6, CD8A, UBXN4, NME2, NSMCE3, ATP6V1C2, PECR, DNAH8, PDCD6, FNTA, CEACAM4, COL1A2, AP5M1, MON2, DNAJB1, ENGASE, STT3A, GRIPAP1, IL1B, FLAD1,
TRMU, GAPDH, MKLN1, GRAP, IFNG, TBC1D20, ATF6, IL2, NTS, RAB43, RAB30, PCNT, TMEM33, HSPA4, DDHD1, ARF4, ERBB2, CNRIP1, GOLGA1, ABR, FATE1, TMBIM6, DNAJC1, VANGL2, PGK1,
B4GALT6, MYC, EXOC6, WAS, PKIA, EXOC3, SHLD1, EXOC4, PPAN-P2RY11, GAS1, RAD52

Link: http://amigo.geneontology.org/amigo/term/GO:0097047
